Disease: neurofibroma
Species: Rattus norvegicus
Database: Alliance of Genome Resources disease annotations
Description: A moderately firm, benign, encapsulated tumor resulting from proliferation of SCHWANN CELLS and FIBROBLASTS that includes portions of nerve fibers. The tumors usually develop along peripheral or cranial nerves and are a central feature of NEUROFIBROMATOSIS 1, where they may occur intracranially or involve spinal roots. Pathologic features include fusiform enlargement of the involved nerve. Microscopic examination reveals a disorganized and loose cellular pattern with elongated nuclei intermixed with fibrous strands. (From Adams et al., Principles of Neurology, 6th ed, p1016)
Identifier: DOID:962
Synonyms: neurofibromas
Parent terms: is a peripheral nerve sheath neoplasm
Child terms with annotated genes: neurofibrosarcoma (2); plexiform neurofibroma (1); neurofibromatosis (11)
Evidence codes: IEA electronic annotation

Associated genes (1):
- Kit (KIT proto-oncogene receptor tyrosine kinase): marker via orthology, IEA based on KIT (Hsa)

Further genes annotated to more specific terms (12):
Bglap Coq6 Lztr1 Mxi1 Nf1 Nf2 Nme1 Nme2 Nme2-ps1 Prune1 Smarcb1 Vegfa
